microRNA set: NHP2
Species: Homo sapiens
Database: miEAA, miRTarBase mature

microRNAs (4):
- hsa-miR-324-3p
- hsa-miR-330-5p
- hsa-miR-25-3p
- hsa-miR-218-5p
